Organism: Homo sapiens
Source: DisGeNET, all sources
Class: Finding

Score 0.1 to 0.3 (9):
- ECE1 (endothelin converting enzyme 1)
- ORC1 (origin recognition complex subunit 1)
- TP63 (tumor protein p63)
- GJB6 (gap junction protein beta 6)
- SETBP1 (SET binding protein 1)
- POMP (proteasome maturation protein)
- PIGV (phosphatidylinositol glycan anchor biosynthesis class V)
- ARX (aristaless related homeobox)
- RNU4ATAC (RNA, U4atac small nuclear)

Disease: Overcurvature of nail
UMLS: C0423807
